GO term: negative regulation of ERBB signaling pathway
Species: Gallus gallus
Database: Gene Ontology annotations
Description: Any process that stops, prevents or reduces the frequency, rate or extent of ERBB signaling pathway.
Identifier: GO:1901185
Synonyms: down regulation of EGF receptor family signaling pathway; down regulation of ErbB signaling; down regulation of ERBB signaling pathway; down regulation of ERBB signalling pathway; down-regulation of EGF receptor family signaling pathway; down-regulation of ErbB signaling
Parent terms: is a negative regulation of signal transduction; is a regulation of ERBB signaling pathway
Regulates: negatively regulates ERBB signaling pathway
Child terms with annotated genes: negative regulation of epidermal growth factor receptor signaling pathway (15)
Aspect: biological process
Evidence codes: IEA electronic annotation

Genes annotated directly (1):
- LGMN (legumain): involved in, IEA

Further genes annotated to more specific terms (15):
RAB7A, RNF126, PTPN2, CBLB, DUSP3, SPRY1, CBL, SPRY2, SPRY3, PTPRJ, EGFR, SPRY4, ZFYVE28B, ITGA1, ZFYVE28A
